Organism: Homo sapiens
Source: DisGeNET, all sources
Class: Mental or Behavioral Dysfunction

Score below 0.1, mostly text-mined (27):
- CRH (corticotropin releasing hormone)
- BDNF (brain derived neurotrophic factor)
- CHRNA4 (cholinergic receptor nicotinic alpha 4 subunit)
- CAMK4 (calcium/calmodulin dependent protein kinase IV)
- CCK (cholecystokinin)
- CNR1 (cannabinoid receptor 1)
- CRHBP (corticotropin releasing hormone binding protein)
- DRD2 (dopamine receptor D2)
- DRD4 (dopamine receptor D4)
- FAAH (fatty acid amide hydrolase)
- FKBP5 (FKBP prolyl isomerase 5)
- GALR1 (galanin receptor 1)
- IFNG (interferon gamma)
- IL1B (interleukin 1 beta)
- NF2 (NF2, moesin-ezrin-radixin like (MERLIN) tumor suppressor)
- OPRK1 (opioid receptor kappa 1)
- OPRM1 (opioid receptor mu 1)
- P2RX4 (purinergic receptor P2X 4)
- PPARG (peroxisome proliferator activated receptor gamma)
- TNF (tumor necrosis factor)
- GAL (galanin and GMAP prepropeptide)
- ALG1 (ALG1 chitobiosyldiphosphodolichol beta-mannosyltransferase)
- CHPT1 (choline phosphotransferase 1)
- AKR1B10 (aldo-keto reductase family 1 member B10)
- DHDDS (dehydrodolichyl diphosphate synthase subunit)
- SESN2 (sestrin 2)
- PERCC1 (proline and glutamate rich with coiled coil 1)

Disease: Nicotine withdrawal
UMLS: C0028047
